DNAJC21
Homo sapiens, miEAA, NPInter mature

microRNAs (14):
hsa-miR-1271-3p, hsa-miR-129-5p, hsa-miR-141-3p, hsa-miR-154-3p, hsa-miR-155-3p, hsa-miR-302b-3p, hsa-miR-374a-3p, hsa-miR-374b-3p, hsa-miR-424-5p, hsa-miR-518c-3p, hsa-miR-520f-3p, hsa-miR-876-5p, hsa-miR-888-3p, hsa-miR-96-5p
